Organism: Homo sapiens
Source: Enrichr library DisGeNET
Set type: genes associated with a disease
Resource: https://www.disgenet.org

Genes (36):
- AIP (AHR interacting HSP90 co-chaperone)
- AMH (anti-Mullerian hormone)
- ANOS1 (anosmin 1)
- AR (androgen receptor)
- BOLL (boule RNA binding protein)
- CDH23 (cadherin related 23)
- CHD7 (chromodomain helicase DNA binding protein 7)
- CYP2R1 (cytochrome P450 family 2 subfamily R member 1)
- DHH (desert hedgehog signaling molecule)
- DUSP6 (dual specificity phosphatase 6)
- FGF17 (fibroblast growth factor 17)
- FGF8 (fibroblast growth factor 8)
- FGFR1 (fibroblast growth factor receptor 1)
- FSHB (follicle stimulating hormone subunit beta)
- G6PC3 (glucose-6-phosphatase catalytic subunit 3)
- GNRH1 (gonadotropin releasing hormone 1)
- GNRHR (gonadotropin releasing hormone receptor)
- HS6ST1 (heparan sulfate 6-O-sulfotransferase 1)
- KISS1 (KiSS-1 metastasis suppressor)
- KISS1R (KISS1 receptor)
- MEN1 (menin 1)
- NR0B1 (nuclear receptor subfamily 0 group B member 1)
- NR5A1 (nuclear receptor subfamily 5 group A member 1)
- NSMF (NMDA receptor synaptonuclear signaling and neuronal migration factor)
- PCSK1 (proprotein convertase subtilisin/kexin type 1)
- PROK2 (prokineticin 2)
- PROKR2 (prokineticin receptor 2)
- SOHLH1 (spermatogenesis and oogenesis specific basic helix-loop-helix 1)
- SOX3 (SRY-box transcription factor 3)
- SOX9 (SRY-box transcription factor 9)
- SPRY4 (sprouty RTK signaling antagonist 4)
- SRY (sex determining region Y)
- TAC3 (tachykinin precursor 3)
- TACR3 (tachykinin receptor 3)
- WDR11 (WD repeat domain 11)
- WFS1 (wolframin ER transmembrane glycoprotein)

Set: Testicular hypogonadism
